Organism: Homo sapiens
Source: Enrichr library PFOCR Pathways 2023
Set type: genes read from a pathway figure of a published paper
Resource: https://pfocr.wikipathways.org/

Genes (19):
RS1, RHEB, PDK1, PLP2, GRB2, APC, SLN, BDNF, LRP5, PTEN, BACE1, NGF, TSC2, TSC1, MLST8, LRP6, RICTOR, MTOR, FGF2

Gene list: PMC7460555 F1
Study: PMC7460555
